GMPPA (Homo sapiens): relations recorded in curated interaction databases

GMPPA interacts with AKT1 (BioGRID) [PMID 34941261]; ATF2 (BIND) [PMID 15546613]; BAG6 (IntAct) [PMID 32814053]; BRD7 (BioGRID) [PMID 30940648]; BTC (IntAct/BioGRID) [PMID 25416956, 26871637]; CCNF (BioGRID) [PMID 33729478, 36114006]; CDR2 (IntAct/BioGRID) [PMID 21988832]; CFTR (IntAct/BioGRID) [PMID 26618866]; CLEC16A (BioGRID) [PMID 36538041]; CRP (IntAct/BioGRID) [PMID 25416956]; CTNNB1 (BIND) [PMID 15735679]; CUL3 (IntAct/BioGRID) [PMID 21145461]; DCAF15 (BioGRID) [PMID 31452512]; DCUN1D1 (IntAct/BioGRID) [PMID 32296183]; DNALI1 (IntAct) [PMID 32814053]; DR1 (IntAct) [PMID 32814053]; E2F1 (BIND) [PMID 11799067, 15619620]; E2F3 (BIND) [PMID 11799067]; E2F4 (BIND) [PMID 11799067, 15525513, 15782160]; EGLN3 (BioGRID) [PMID 26972000]; EIF2B5 (BioGRID) [PMID 33961781]; ESR1 (BIND) [PMID 15345050]; EYA2 (BioGRID) [PMID 27432908]; FBXO32 (BioGRID) [PMID 33462405]; FLI1 (BIND) [PMID 16007217].
GMPPA interacts with FNDC3A (BioGRID) [PMID 32963011]; FOXO3 (BIND) [PMID 15688014]; GABARAP (IntAct) [PMID 20562859]; GMPPB (IntAct/BioGRID/HPRD) [PMID 11082198, 16189514, 22863883, 22939629, 25416956, 26186194 and 5 more]; GOLPH3 (IntAct/BioGRID) [PMID 26186194, 28514442, 33961781]; GPKOW (IntAct/BioGRID) [PMID 32296183]; GTF3C3 (IntAct) [PMID 32814053]; HECW2 (BioGRID) [PMID 24163370]; HIF1A (BIND) [PMID 15780936]; HNRNPH1 (BioGRID) [PMID 26760575]; HSPA8 (BioGRID) [PMID 27684187]; INS (BioGRID) [PMID 32457219]; JUN (BIND) [PMID 15546613]; KLF11 (IntAct) [PMID 32814053]; LPP (BioGRID) [PMID 26344197]; LRRK2 (IntAct) [PMID 31046837]; LSM8 (BioGRID) [PMID 15231747]; MBD1 (BIND) [PMID 14633992]; MBD2 (BIND) [PMID 14633992]; MBD3 (BIND) [PMID 14633992]; MECP2 (BIND) [PMID 14633992]; MTMR14 (BioGRID) [PMID 27432908]; MYC (BIND) [PMID 15780936]; NCK1 (BioGRID) [PMID 26871637]; NFKB1 (IntAct) [PMID 25609649].
GMPPA interacts with PADI4 (IntAct/BioGRID) [PMID 24981860]; PAK5 (IntAct/BioGRID) [PMID 28514442, 33961781]; PHB1 (BioGRID) [PMID 27025967]; PLEKHA4 (BioGRID) [PMID 31091453]; POLR2A (BIND) [PMID 15899964]; PRKN (BioGRID) [PMID 35256949, 35509820]; RBL2 (BIND) [PMID 15525513]; SH2D3C (IntAct/BioGRID) [PMID 31980649]; SP1 (BIND) [PMID 15780936]; SPRTN (BioGRID) [PMID 33567341]; TAF1 (BIND) [PMID 15899964, 15988478]; TARDBP (IntAct) [PMID 32814053]; TMPO (BioGRID) [PMID 35831314]; TP53 (BIND) [PMID 15780936, 16009130]; TRIM28 (BioGRID) [PMID 29955894]; TRIM67 (BioGRID) [PMID 36215168]; TUBB (BioGRID) [PMID 33961781]; ZNF688 (BioGRID) [PMID 26871637]; ZNF785 (BioGRID) [PMID 26871637]; ZRANB1 (BioGRID) [PMID 35944360]; ZYX (IntAct/BioGRID) [PMID 28514442, 33961781].